microRNA set: myosin-light-chain-phosphatase activity (GO:0050115)
Species: Mus musculus
Database: miEAA, GO Annotations indirect mature

microRNAs (4):
mmu-miR-181a-5p mmu-miR-574-5p mmu-miR-1199-5p mmu-miR-301b-3p
